Organism: Homo sapiens
Source: Enrichr library BioPlex 2017
Set type: proteins that physically interact with the named protein or belong to its complex
Resource: http://bioplex.hms.harvard.edu/

Genes (54):
COIL, MGA, BAP1, HUS1B, RAD18, FBXL19, GATAD2A, SSH3, TP53TG5, PML, FLYWCH2, KLHDC8A, TRMT6, ELF2, MBIP, SNAPC4, L3MBTL2, YEATS2, CHD8, CCDC69, PCGF6, KAT14, RTEL1, UTP25, ZKSCAN1,
ZZZ3, MRPS34, CBX2, GATAD2B, PSME3IP1, CLK3, ZNF891, TSPYL6, TSHZ3, PSMB3, ZMAT5, RPL15, TADA2A, ZBTB9, PSMB9, LUC7L, SNAPC3, RASL10B, SNAPC1, ZNF324, SALL2, PPM1E, CAMTA2, MBTD1, RALY,
TSPYL1, GTF2F1, RAB40AL, THAP11

Gene list: PSME3
